Gene list: rock1
Organism: Homo sapiens
Source: Harmonizome dataset GeneRIF Biological Term Annotations
Set type: biological term
Association: gene-biological term associations from literature-supported statements describing functions of genes
Measurement: association by literature curation
Rho-associated, coiled-coil containing protein kinase 1. This gene encodes a protein serine/threonine kinase that is activated when bound to the GTP-bound form of Rho. The small GTPase Rho regulates formation of focal adhesions and stress fibers of fibroblasts, as well as adhesion and aggregation of platelets and lymphocytes by shuttling between the inactive GDP-bound form and the active GTP-bound form. Rho is also essential in cytokinesis and plays a role in transcriptional activation by serum response factor. This protein, a downstream effector of Rho, phosphorylates and activates LIM kinase, which in turn, phosphorylates cofilin, inhibiting its actin-depolymerizing activity. [provided by RefSeq, Jul 2008] (NCBI Entrez Gene Database, 6093)

Genes (55):
BECN1 CASP3 CASP8 CD2AP CDH1 CEP55 CSF1 CTNND1 CXCL12 FASLG FHOD1 FHOD3 FLT3 FRMD5 IQGAP1 ITGA5 ITGB5 KTN1 LIMK1 LIMK2 MAP3K20 MAPK8 MAPK8IP3 MIR124-1 MIR124-3
MIR135A1 MIR145 MIR148A MIR148B MIR186 MIR335 MIR340 MIR584 NEWENTRY NOTCH1 NRAS PAK1 PDCD6IP PFN1 PFN2 PGF PIK3CA RAC1 RHOA RHOC RND3 ROCK1 ROCK2 SELPLG SIRT1
SRC SYK THBS1 TNFSF10 TSG101
